# Mitchell syndrome

Organism: Homo sapiens
Source: Alliance of Genome Resources disease annotations
Evidence codes: IAGP association of genotype and phenotype; IEA electronic annotation

A peroxisomal disease characterized by progressive episodic demyelination, sensorimotor polyneuropathy, and hearing loss that has material basis in heterozygous mutation in the ACOX1 gene on chromosome 17q25.1.

Associated genes (1):
- ACOX1 (acyl-CoA oxidase 1): implicated, IAGP | implicated via orthology, IEA based on Acox1 (Dme)

Identifier: DOID:0070516
Synonyms: MITCH
Parent terms: is a autosomal dominant disease; is a demyelinating polyneuropathy; is a Hearing Loss; is a peroxisomal disease
